Organism: Homo sapiens
Source: Orphanet rare diseases and associated genes

Associated genes (2):
- VIPAS39 (VPS33B interacting protein, apical-basolateral polarity regulator, spe-39 homolog): disease-causing germline mutation(s), PMID:25239142
- VPS33B (VPS33B late endosome and lysosome associated): disease-causing germline mutation(s), PMID:25239142

Disease: Arthrogryposis-renal dysfunction-cholestasis syndrome
A rare, multisystem disorder, characterized by neurogenic arthrogryposis multiplex congenita, renal tubular dysfunction and neonatal cholestasis with low serum gamma-glutamyl transferase activity.
Identifier: ORPHA:2697
Parent terms: is a Arthrogryposis multiplex congenita; is a Syndromic renal or urinary tract malformation; is a Disorder of bilirubin metabolism and excretion; is a Autosomal ichthyosis syndrome with fatal disease course; is a Genetic biliary tract disease; is a Rare biliary tract disease
